positive regulation of dendritic spine morphogenesis
Homo sapiens, Harmonizome dataset GO Biological Process Annotations

Any process that modulates the rate, frequency, or extent of dendritic spine morphogenesis, the process in which the anatomical structures of a dendritic spine are generated and organized. A dendritic spine is a protrusion from a dendrite and a specialized subcellular compartment involved in synaptic transmission. (Gene Ontology, GO_0061003)

Link: http://amigo.geneontology.org/amigo/term/GO:0061003
Set type: biological process
Association: gene-biological process associations from curated gene annotations
Measurement: association by literature curation

Genes (9):
CAMK2B CAPRIN1 CAPRIN2 CUX2 GPRASP3 ITPKA LRP8 PAK3 RELN
